Organism: Mus musculus
Source: miEAA, GO Annotations indirect mature

microRNAs (3):
mmu-miR-1a-3p, mmu-miR-206-3p, mmu-miR-486a-5p

microRNA set: skeletal muscle satellite cell commitment (GO:0014813)
